Organism: Homo sapiens
Source: Enrichr library GTEx Tissues V8 2023
Set type: genes expressed above or below average in a tissue or tissue sample
Resource: https://gtexportal.org/home/

Up-regulated or higher (100):
- ADAMTS3 (ADAM metallopeptidase with thrombospondin type 1 motif 3)
- ADGRG4 (adhesion G protein-coupled receptor G4)
- ALX1 (ALX homeobox 1)
- ANKRD66 (ankyrin repeat domain 66)
- ATP8B4 (ATPase phospholipid transporting 8B4 (putative))
- BCL9 (BCL9 transcription coactivator)
- BNC2 (basonuclin zinc finger protein 2)
- BOC (BOC cell adhesion associated, oncogene regulated)
- C10orf95 (chromosome 10 open reading frame 95)
- C11orf16 (chromosome 11 open reading frame 16)
- CAPS (calcyphosine)
- CAPSL (calcyphosine like)
- CCDC17 (coiled-coil domain containing 17)
- CCDC78 (coiled-coil domain containing 78)
- CCDC81 (coiled-coil domain containing 81)
- CDHR3 (cadherin related family member 3)
- CDHR4 (cadherin related family member 4)
- CFAP100 (cilia and flagella associated protein 100)
- CFAP157 (cilia and flagella associated protein 157)
- CFAP47 (cilia and flagella associated protein 47)
- CFAP73 (cilia and flagella associated protein 73)
- CIMAP1B (ciliary microtubule associated protein 1B)
- CIMIP1 (ciliary microtubule inner protein 1)
- CIMIP5 (ciliary microtubule inner protein 5)
- CROCC2 (ciliary rootlet coiled-coil, rootletin family member 2)
- DCDC2B (doublecortin domain containing 2B)
- DEFB115 (defensin beta 115)
- DLEC1 (DLEC1 cilia and flagella associated protein)
- DNAJB13 (DnaJ heat shock protein family (Hsp40) member B13)
- DRC3 (dynein regulatory complex subunit 3)
- DYDC2 (DPY30 domain containing 2)
- EMX2 (empty spiracles homeobox 2)
- ESR1 (estrogen receptor 1)
- FOXJ1 (forkhead box J1)
- FRMD7 (FERM domain containing 7)
- GAS2L2 (growth arrest specific 2 like 2)
- GATA2 (GATA binding protein 2)
- GATA5 (GATA binding protein 5)
- GMNC (geminin coiled-coil domain containing)
- GRIN3B (glutamate ionotropic receptor NMDA type subunit 3B)
- GUCY1A2 (guanylate cyclase 1 soluble subunit alpha 2)
- HOXA3 (homeobox A3)
- HOXA5 (homeobox A5)
- HOXA6 (homeobox A6)
- HOXC4 (homeobox C4)
- HOXC5 (homeobox C5)
- HOXC6 (homeobox C6)
- HOXD3 (homeobox D3)
- HOXD4 (homeobox D4)
- KCNRG (potassium channel regulator)
- KIAA2012 (KIAA2012)
- LDLRAD1 (low density lipoprotein receptor class A domain containing 1)
- LIMS4 (LIM zinc finger domain containing 4)
- LONRF2 (LON peptidase N-terminal domain and ring finger 2)
- MAMDC2 (MAM domain containing 2)
- MAPK15 (mitogen-activated protein kinase 15)
- NEK5 (NIMA related kinase 5)
- NFASC (neurofascin)
- NHLRC4 (NHL repeat containing 4)
- NPIPA7 (nuclear pore complex interacting protein family member A7)
- NUTF2P4 (nuclear transport factor 2 pseudogene 4)
- NXNL2 (nucleoredoxin like 2)
- OR1M1 (olfactory receptor family 1 subfamily M member 1)
- OR2V1 (olfactory receptor family 2 subfamily V member 1)
- OR2V2 (olfactory receptor family 2 subfamily V member 2)
- OR5A2 (olfactory receptor family 5 subfamily A member 2)
- OR5W2 (olfactory receptor family 5 subfamily W member 2)
- OR6C76 (olfactory receptor family 6 subfamily C member 76)
- OR7G1 (olfactory receptor family 7 subfamily G member 1)
- OSR2 (odd-skipped related transciption factor 2)
- OVGP1 (oviductal glycoprotein 1)
- PLXDC1 (plexin domain containing 1)
- PRR29 (proline rich 29)
- PRSS33 (serine protease 33)
- PTRH1 (peptidyl-tRNA hydrolase 1 homolog)
- RAI2 (retinoic acid induced 2)
- RERG (RAS like estrogen regulated growth inhibitor)
- RP1 (RP1 axonemal microtubule associated)
- RSPH4A (radial spoke head component 4A)
- RSPO1 (R-spondin 1)
- SAXO2 (stabilizer of axonemal microtubules 2)
- SERTM1 (serine rich and transmembrane domain containing 1)
- SETMAR (SET and mariner transposase domain methyltransferase)
- SLC24A3 (solute carrier family 24 member 3)
- SLITRK3 (SLIT and NTRK like family member 3)
- SNTN (sentan, cilia apical structure protein)
- SPEF2 (sperm flagellar and cilia associated 2)
- SUPT20HL1 (SUPT20H like 1)
- SUPT20HL2 (SUPT20H like 2)
- TCEAL1 (transcription elongation factor A like 1)
- TCF23 (transcription factor 23)
- TMEM212 (transmembrane protein 212)
- TMEM231 (transmembrane protein 231)
- TRANK1 (tetratricopeptide repeat and ankyrin repeat containing 1)
- TUBA4B (tubulin alpha 4b)
- VWA3A (von Willebrand factor A domain containing 3A)
- WDR38 (WD repeat domain 38)
- WT1 (WT1 transcription factor)
- ZCCHC12 (zinc finger CCHC-type containing 12)
- ZNF516 (zinc finger protein 516)

Gene list: Fallopian Tube Female 50-59
